Gene set: MP:0004804 decreased susceptibility to autoimmune diabetes
Species: Mus musculus
Database: Enrichr library MGI Mammalian Phenotype 2017
Set type: genes associated with a phenotype

Genes (31):
- Stat6 (signal transducer and activator of transcription 6)
- Ighm (immunoglobulin heavy constant mu)
- Cd86 (CD86 antigen)
- Mpg (N-methylpurine-DNA glycosylase)
- Il1r1 (interleukin 1 receptor, type I)
- CTSV
- Tnfrsf1a (tumor necrosis factor receptor superfamily, member 1a)
- Ctss (cathepsin S)
- Ctsb (cathepsin B)
- Slc5a2 (solute carrier family 5 (sodium/glucose cotransporter), member 2)
- Tcra (T cell receptor alpha chain)
- Rel (Rel proto-oncogene, NFKB subunit)
- Ifng (interferon gamma)
- Ifngr2 (interferon gamma receptor 2)
- Nfkb1 (nuclear factor of kappa light polypeptide gene enhancer in B cells 1, p105)
- Stat4 (signal transducer and activator of transcription 4)
- B2m (beta-2 microglobulin)
- Cd40lg (CD40 ligand)
- Ciita (class II transactivator)
- mt-Nd2 (NADH dehydrogenase 2, mitochondrial)
- Il21r (interleukin 21 receptor)
- Ica1 (islet cell autoantigen 1)
- Pdcd4 (programmed cell death 4)
- Tnfsf4 (tumor necrosis factor (ligand) superfamily, member 4)
- Cd4 (CD4 antigen)
- Ins1 (insulin I)
- Sell (selectin, lymphocyte)
- Mertk (MER proto-oncogene tyrosine kinase)
- Tnfrsf1b (tumor necrosis factor receptor superfamily, member 1b)
- Ghr (growth hormone receptor)
- Fas (Fas cell surface death receptor)
